# ZNF395 (zinc finger protein 395) (part 3 of 4)

Organism: Homo sapiens
Source: GTRD 20.06
Method: at least one ChIP-seq meta-cluster of the factor in the promoter, -1000 to +100 bp from the transcription start site

Bound genes, continued:
BAD, SLC16A1, PDE6D, TIMM10B, GMPR, AD000671.3, LRRC57, SYNJ1, MRFAP1L2, AMMECR1, CARF, RGCC, PRKD3-DT, TMPOP2, RPSA, NOXO1, DDX50, FMR1, DPY19L3, PFN4, AC091062.1, FNBP1L, ARL13B, LOC100287148, NRARP,
ERGIC1, PPP1R12C, FANCE, DRG2, SPSB3, NINJ2, PRPF40B, AC012485.1, RFX2, WTAP, NSMF, ENSG00000224358, ENSG00000260081, PSMA1, STAT6, TPP1, TRIM36, TMEM209, GNB1-DT, UNG, UBR4, FAM66B, GDAP1, LINC01623, COPS7B,
SERPINE1, ARHGAP45, NICOL1, RAD54B, INTS9, PCED1B-AS1, SENP8, ENSG00000259753, SCAMP5, PFDN2, EXOC5, AL031123.2, UBE2Q2P1, FHL1P1, ENSG00000259712, SRD5A3, PPP6R1, PPHLN1, PAK1, ENSG00000224321, B4GALT3, ABHD14B, TAF13, GORASP2, HPN,
CBFA2T3, IFITM2, ICMT-DT, KCNIP3, TBX1, STX18-AS1, KDM6A, SLC25A53, DPH6, ALDH5A1, DENND5B, ALG1, PKNOX1, SH2D6, DDX18, ENSG00000141979, SAT1-DT, C2orf42, ENSG00000188002, NDUFC2, ARL5A, DLST, MIB1, BTK, C10orf88B,
SMIM30, TMEM222, GSEC, IKBKE, AC015574.1, MIS12, RPS24, GTF3C1, PCCB, DNAJC12, IDUA, PMS2P4, SUPT5H, TRNP1, ERN1, EDC3, MKRN2, HSD17B6, TMC4, POLDIP3, ENSG00000267475, GATAD2B, AC013565.3, PLAC9, ENSG00000233203,
DYNC1LI2, LOC124904542, SRP54, SRI, ENSG00000281010, SLC31A1, RESP18, KHDC1, ENSG00000259080, MSL1, COP1, NAXD, SLBP, SLC50A1, IQANK1, GRWD1, MAPRE1, RDX, AL033504.1, ERMARD, ANKRD39, TADA2B, BLZF1, POLE2, PGLS-DT,
MIR7155, MRPS2, STXBP4, MBNL1, GPR108, RABL6, MNAT1, MIR1289-1, BEND6, CDC23, NALT1, RNF7, ATP5PO, CD58, MXD1, FASN, F12, DOP1A, WDR74, ZMYM6, ZDHHC17, MBTPS1, TCERG1, ARPC5L, FNDC3B,
CAST, HIST1H3B, VPS18, BCAS3, MRPL55, LIN28B, ZFHX3-AS1, ENSG00000256100, INPP1, UBTD1, SLC39A9, ENSG00000237947, SLC9A6, RNF10, SRSF1, TSSK3, HAUS4, RAB2A, ANP32B, DGCR8, SKIDA1, ZNF501, HEY2, RAI1, SYCE2,
ZNF544, ATG101, MRPS27, MYO6, CBY1, ENSG00000272459, RPL3, POLR2C, UBE3C, HDHD2, TNK2, ARB2A, LINC02772, MAFA, RAVER1, BTF3, MAPK8IP3, WDR82, LINC02372, ENSG00000223475, RAN, SEC63, YEATS2, PXT1, RWDD1,
PIGO, SNHG15, SLC35E1, CRCP, VEPH1, ENSG00000253395, TIPE1, CCDC88A, PPP2R5D, ZNF484, VPS72, EHD1, NDUFV3, PLEKHH2, SNORA48, APOL2, SCARB1, RRAS2, RNF121, AC027307.1, TOMM20, ENSG00000255508, CFAP57, P2RX6, RASAL2-AS1,
ENSG00000142539, SH2B1, H4C2, RNU6ATAC32P, MIR548AW, PFAS, MIR153-1, CAPN1-AS1, DGKA, CPNE1, ENSG00000257065, SPDYC, ENSG00000238199, BLOC1S4, AC117386.2, ASPM, PARP12, AC010487.3, IVNS1ABP, RGL1, FARS2, ENSG00000262633, CDC73, ENSG00000279489, GDPD1,
KRTCAP3, ZUP1, STAM-DT, OBI1, DDX56, ADORA3, SON, NFE2L1, ZNF248, RRP15, DMAP1, USP20, MRPL49, PDE4DIPP6, RNASEH1-DT, CDKN2D, MIR3189, GET3, PRELID1, PHRF1, MAPK3, IST1, SENP3, CEP55, MT-TQ,
CITED4, ZNF843, ACAD10, RNF166, ZNF343, CFAP184, CNIH4, RTBDN-AS1, BCAP29, SMC6, AC068473.5, GALNT12, THUMPD1, LINC03009, PDPR2P, ENSG00000249572, TRIAP1, APC, PCED1B, ENSG00000249069, STAG1, ENSG00000263934, WDR73, NAT14, MEF2A,
OSBP, DHX34, SDF2, ENSG00000167807, AL513320.1, ENSG00000255966, VARS1, SNX16, TXNDC15, KCTD21-AS1, KLK2, ACP5, POLR2J, AKT1S1, ZNHIT3, SLC39A1, SNX30, AC104123.1, MPDU1, VPS8, ENSG00000231547, U62317.1, SECISBP2, RPP40, NEK2,
DNAI3, ZMAT5, TWNK, ENSG00000279048, RPL36P8, LRRC28, EIF1B, AP001893.3, GALNT7-DT, IFTAP, ENSG00000279827, DNAJB9, RTN4R, CPEB1-AS1, SLC25A14, ZFYVE28, ANO10, RIOK2, LARP1, MIF4GD, INKA2-AS1, ENSG00000233236, SLC75A1, ENSG00000254973, PRPF40A,
NAXE, SNORD15A, NMT2, DLG4, CHAC2, BICDL1, TSNAX-DT, MAP4, CHCHD1, PSMA2, AC084018.1, ZCCHC10, ETAA1, LOC101928796, OTUD5, FAM131B-AS2, SRSF2, TMEM250, USP27X-DT, BMS1P4-AGAP5, ZNF8, TOMM22, CREM, GTF2B, MAPKAP1,
GNB2, FNDC11, ENSG00000260430, CAPS2, NOLC1, ENSG00000254860, ZNF300, ARHGAP6, PRKACB, ITPRIP, COL13A1, NUPR1, IL1RN, ACLY, PCTP, NSFL1C, ZNF75D, CHI3L2, TMEM154, CNNM2, PUS10, LOC105379311, RPL7P25, ATP6V0C, CCNO-DT,
DST, USO1, MDH2, CAPN5, ODAD3, FBXO48, MLST8, NAMPT, AC005381.1, TTC31, GFM2, ASH1L, ENSG00000278013, GOLGA8A, CSHL1, DRAP1, GTF2H1, HEXIM1, LINC01010, SDAD1, POMGNT2, MT-TC, UFSP2, GSE1, GDAP2,
AC069213.1, ODAD1, ZNF574, RBM12, SCGN, H2AC25, PPIB, RNF144A, TMEM67, MARVELD1, CHROMR, AL445490.1, MSRB1, NETO2, RAB7A, RBM39, UBALD2, RABL2A, CEP162, SNTA1, AL109945.1, LINC01431, ZNF19, WNK2, NUBP2,
THOC1, GPR137, URGCP, SKIC2, MICOS10-DT, HMGXB3, ZKSCAN5, NTAN1, MIR451B, TRABD, NCAPG2, MRPS16, EIF1, BBS2, VEZT, POLR3G, C1orf105, TMEM115, PRDX2, FGF22, HEATR3, RPS15A, BOD1, RECQL, GLUL,
HYOU1, ACBD5, ZNF219, TBC1D13, PRKCE, RBPJ, AREL1, PLPBP, KCNE3, PDE11A, PNPLA6, CTNND1, C11orf24, CDKL5, PTK6, TRIM69, SAR1A, MCCC2, ENSG00000283577, PPAN-P2RY11, ANKRD54, PSRC1, RBM41, DHRS13, ENSG00000279368,
SNORD118, ODAD4, TBC1D8-AS1, PLAGL2, SYT12, POLG2, ERRFI1, WHAMM, DKKL1, FGF5, CNOT1, CCDC142, ENSG00000268903, EPC2, RNF32, PXMP2, SYPL2, YAF2, TIMM17A, ARTN, ETS1, PUS7, AL356414.1, C8orf44, PIERCE2,
TRAPPC13, MATK, AC022007.1, AMIGO1, MAZ, NES, AC024267.6, SCN9A, EHMT1, LASP1, RRP12, FAM222A, AC027031.2, TMEM198B, DERL2, SKAP2, ZNF573, DHRS12, ETV4, GRIN3B, ATP6AP1, POT1, RPS6KL1, DCAF13, HIGD2B,
PLEKHJ1, ENSG00000227813, ENSG00000233975, PMS2P3, RHOA, HARS2, NAPB, ENSG00000272762, IBA57, PGAP2, AC105137.2, EIF3D, NAA10, ZNF436-AS1, ENSG00000206828, RFC3, DNAL1, CPSF4, TOPBP1, JKAMP, NIF3L1, PAXBP1, TKFC, RAD9A, TPH2,
TSSC4, CAMKK2, AC093152.1, NAP1L1, NQO2-AS1, ENSG00000259709, PUM2, FICD, AC051619.8, LSM1, CTSB, USP13, KAZALD1, NUP37, METAP1, C8orf33, ID2, MAP2K6, PPP1R3F, WDTC1, SPG11, NARS1, VAT1, IPO11, ATG3,
FAU, STAT5A, CD300LG, TBCEL, CFAP61, ATXN7L1, UBP1, IL18R1, SLC19A2, ACOT7, BCAS2, NSD2, NPPB, DIS3L, RCOR1, TXNL1, SNORA57, BMERB1, SOX2-OT, RFX2-AS1, ELOVL3, PARP9, ZDHHC13, ENSG00000236307, PAM16,
RINT1, SLC43A2, CLDN4, AHCTF1, CFAP97, BTG1, NDUFA13, SNORD58B, DUS1L, TMBIM1, DIPK1A, B4GAT1-DT, GLTP, HACL2, KCNN3, PTPRJ, HDGF, ZNF721, NPLOC4, CHD9, PCYOX1L, IFT38, CENPP, ZKSCAN2, ZNF473,
LOC101927993, DDX1, FAM187A, CDC26, RORA-AS1, IBTK, PDGFRB, LMF1, NCR3LG1, HTD2, VGLL4, SKP2, ZNF669, CAP1, SSUH2, RPL35P5, ZNF225, CPAP, ZNF211, ENSG00000213560, PSMB3, RNASEH2C, AP3S2, CETN3, PRR3,
PEAK3, ENSG00000213204, GALC, SAE1, UBE2L6, ANKRD36B, ZNF587, KANSL1-AS1, ENSG00000169084, TIPIN, TMEM248, PADI4, KLK8, RNU6-993P, SLC31A2, MIR9-3HG, ENSG00000274322, ANAPC2, CCDC157, KCNAB2, VPS37B, ENSG00000215154, ZBTB21, PLA2G4E-AS1, RPS28,
EXOC1, RGS9, ZNF850, DIAPH1-AS1, MAPK8, MRPS30, ANAPC7, AGPAT1, ZNF500, C8orf58, ILRUN, MTMR4, NUDT22, FEM1A, ENSG00000186301, EPB41, UCA1, PARN, UVSSA, DNAJC11, AC051619.4, SLC16A9, PBX3, ZNF581, BAZ2B,
ZNF613, AL138831.2, CHTF18, PARP16, NRG4, MIR210, ABCB9, MIR4727, ABCA17P, UTP3, AC008735.2, TEX30, DBN1, LRRC8B, WIPI2, FAM193A, RCBTB1, ENSG00000228903, ZNF605, DNAAF19, SELENOM, CEMP1, ENSG00000259251, CRAMP1, TUT1,
NFXL1, NOP14, AKIRIN1, PPP3R1, C19orf84, ARID1A, UBE2S, SEC14L4, ENSG00000262099, MGC16275, GPR183, USP36, KDM1A, PITX3, SPMIP8, RAB11FIP5, G6PD, STMN3, ARL6IP1, LINC02391, PLK4, ENSG00000226933, POM121, TMEM68, NMRK1,
ENSG00000229407, CLCN2, FADS2, ABCA10, NCOR2, PDCL, AC010654.1, SRCAP, IFI27, FAM76B, AIDA, UBE2E2-DT, AL022313.2, AZU1, ATP5MJ, ZNF56P, KRT77, RASGEF1C, ENSG00000273049, CHST10, SNORD104, PTGES2-DT, ENSG00000249207, ENSG00000248926, STXBP5-AS1,
AL731577.2, TAP2, LINC00957, PPM1J, SLC27A4, CAB39, LINC02202, KAT5, ANTXR2, DHFR2, KATNAL1, GDAP1L1, PARD6A, FUCA1, ENSG00000283189, CD68, ZNF530, IGLV9-49, ENSG00000280607, ENSG00000258655, NFE2, CD72, SKI, FER1L4, AC127002.2,
CWC25, EIF3B, TMPPE, MIR378A, SLC25A11, UBXN11, KIFC1, BUD23, GPKOW, HNRNPF, SLC12A5-AS1, KCND1, ENSG00000230641, UCK1, AC004803.1, TSC22D2, CD81-AS1, AC026401.2, DPF1, TNFRSF1B, ZNF781, IGLV3-7, SAMSN1, IER5L, IL15RA,
LSM2, LINS1, ZCCHC4, FRY, POC1A, STRBP, ENSG00000253483, LIFR, RAB29, ZNF101, ZFYVE26, C2orf68, ENSG00000201533, RAPH1, PRSS21, CAMLG, ESRRA, ANKRD33B, THYN1, RFWD3, NPDC1, LOC105371773, UBA3, ENSG00000250061, LSM12,
ACBD7, SRSF7, MIR4422HG, ENSG00000224897, DGKG, MARK4, RABGAP1L-DT, MISP3, ADGRL1-AS1, MIR1205, SLC38A9, SLC38A2, CEACAM21, NIT1, HLTF, AMDHD2, ATP5PB, CTNNA1, ENSG00000250159, TMBIM4, C12orf43, AC095057.2, TMED7-TICAM2, ZNF740, SPACA6,
UBQLN1, ENSG00000248334, ENSG00000224727, SDAD1P1, ATP5MK, DAZAP1, CA8, EVL, SEC22C, MBD5, ZNF77, ENSG00000256591, EXD1, INPP5A, PEMT, TBCD, TBCCD1, GTPBP4, PPME1, NSUN5, PEX19, SLC35D4, DNAAF3, DDRGK1, AC092634.4,
STAMBP, PIK3IP1, SASS6, DYNLL1, UBL4A, AC245014.3, AL161668.1, MYBL1, MRPL24, ENSG00000258924, ENSG00000255326, TAF1A-AS1, SPOCK1, COG5, VMP1, MYL6B-AS1, PDHA1, DNAJC24, ENSG00000233825, GTPBP2, LINC00501, ENSG00000254275, ENSG00000272869, ENSG00000260874, RPS17,
MAPDA, TOMM6, TRMT1, AC008035.1, CUX1, AP001267.1, CCPG1, SLC25A18, NSMCE2, ENSG00000254678, B3GALT4, INTS5, NCK1-DT, HNRNPUL2-BSCL2, FBXO21, ZNF133, GSK3B, DYRK3-AS1, AC118553.1, SORD, EGR1, ALG9, CIP2A, RALGDS, ACSL6,
TMEM253, CTNNBL1, ENSG00000196951, AAAS, TMEM179B, PHF7, OSBPL9, DNAJB11, VAMP1, TBC1D15, ORC5, SRFBP1, ENSG00000254929, COX7A2L, TSPAN7, DNM2, ADNP, ING4, GBGT1, SERPINB6, TECR, LINC00964, ANKZF1, MRPS9, ZBTB44-DT,
CCDC116, SDHAF2, ATP2A1-AS1, CLK2, ZSWIM4, BEX4, MICOS10, C18orf32, SLEAR, ABHD5, ZBTB49, AFF4-DT, ASAH1, SLC43A1, PLEKHA4, SPTLC1, POLR2B, LINC03014, ZC3H3, C3AR1, BCOR, TMEM191A, ST13, MAFG, BCRP7,
NELFCD, FOXJ1, FAM86KP, ZNF221, NUDT17, VDAC2, MAPK1IP1L, ENSG00000268849, LINC01558, SFPQ, AP4B1, BLOC1S1, PCED1A, AC010336.2, MIR3928, AL592071.1, SSU72, IRF2-DT, RHOH, DSCC1, CRTC2, CTTN, ENSG00000235214, UBE3B, PPP1R3E,
SYNCRIP, ATP5MF, ARF6, GTF2IP12, ZNF649, ENSG00000279663, AC242426.2, DOCK7-DT, ASCC3, DDX55, NECTIN2, DUSP23, LIG4, COMTD1, PTRH2, TMEM87A, ENSG00000283590, WDR53, GLI1, MT-TW, SFTA2, KLK1, AL161937.1, TNFRSF10B, ADAM9,
CCM2, PSMG3, ENOX2, GON7, FUZ, ENSG00000280247, RABEP1, SOX6, CALCOCO1, STX1A, TM4SF19-AS1, WDR7, NIBAN1, MT-TF, DAB2, INTS8, HNRNPLL, SDHAF4, ITGA3, PACSIN3, TADA2A, PLCB2, MTCO3P12, GATA1, ENSG00000231513,
AC128709.1, ZNF398, FAM32A, PAN2, ENSG00000253603, HOMER2, GUSBP11, POLR2J3-UPK3BL2, C11orf65, VTN, NCOA4, ARHGAP28, LMAN1L, MED19, NEURL3, DERL1, AL136172.1, RNF157, ERCC1, ENSG00000278050, GFUS, PCID2, CDC20, DNM1, ACVR2B,
PSMG1, PRMT5-DT, FAM217B, LIPT2, CAMK2G, AL160006.1, ATP6V1E1, ENSG00000267261, GLCE, AC003102.1, NCK1, TP53TG5, FBXL12, LRRC8C, ENSG00000215838, TMA7B, CREB3L1, ZNF529-AS1, RBM48, CALM1, ENSG00000132204, FRAT2, EPB41L4B, GNAO1-DT, CYTH3,
PPAT, PPFIA4, DBNDD2, ZNF136, UBOX5, CCDC14, MYO15B, ENSG00000267036, PCK1, NOS2P4, ITPKB, RPS26, NAGA, MDC1, ANO6, BX284668.6, HS6ST1, AXIN1, ENSG00000281348, MRGBP, ARL4A, TNNI3, LINC02577, AC103724.3, TNS2-AS1,
H3-3B, MIR301B, ITGAE, TCAM1P, F2RL3, MIR1265, PHLPP2, ENSG00000272356, LOC124901405, PGRMC2, ZNF146, ADSS1, DENND1A, AFG2B, PLAT, OPN3, E2F6, SLC34A1, LINC02985, NUP43, GFI1B, NEDD4, ZNF837, ZC3HC1, MBLAC1,
ENSG00000228293, ENSG00000229388, KMT2C, ZFP69, PRANCR, MED29, ZBTB7A, CHID1, SOCS1, ENSG00000259784, IPO9-AS1, SFSWAP, SIRPB2, KIF23-AS1, CENPT, RAD18, SLC35A2, HMGN1P32, COPS6, RGS9BP, AC009812.1, ENSG00000256030, LOC107985532, WDR76, SH3BGRL2,
SMIM29, GAB2, ELOVL6, C1orf159, ENSG00000258665, PI4KA, CSK, SEH1L, ENSG00000279306, ENSG00000255054, DNMT1, USP37, CCDC24, LRRC47, ICAM5, ENSG00000271741, AHCYL2, REDIC1, TNS1, GPR107, DDR2, CSTF2T, CXorf58, CPSF3, JMJD8,
DNAJB5-DT, IFT54, SYNJ2, KIFC2, ABHD12, BCKDK, THAP12, PURA, AC087623.2, KAT6B, RNU6-951P, IL1R1, INSIG1, PTRHD1, LIN9, AC016027.1, ENSG00000223804, LATS2, MUCL1, WAPL-DT, HSPA4, C8orf74, AP003068.1, CPXM1, MAP2K2,
DCUN1D4, ANXA2, LINC01694, ENSG00000255136, POLD2, AC087362.1, AL645608.2, TMIGD3, AC114271.1, TRIM62, RN7SL688P, CFAP20, TERF2, LINC00847, PPIP5K2, ALG6, HTRA2, USP1, TBC1D16, UBAC2, RBM19, ENSG00000267335, IFI6, MRPL50, LINC01929,
IRF2BPL, BBC3, CSMD1, LOC124900339, AP004609.1, TBL2, EIF2S3, AC010504.1, NR1H2, DELE1, RPL12, YWHAG, HSD11B1L, ENSG00000179082, LSM7, ENSG00000260213, ECSIT, HYCC2, RNF182, ADAMTSL5, PRELID2, CPSF6, GORAB-AS1, EMC10, DCAF15,
FKBP1A, USP30, HNRNPA2B1, TP53INP2, SLC9C2, STX6, CPOX, AC093424.1, TAF1A, TEC, BFSP1, CDK5RAP2, CDHR2, HAVCR2, BACC1, KLF3, SDHB, ZNF496, TNFSF10, SDF2L1, SDSL, GRAMD4, DBNDD1, PCYT1A, SP8,
CCZ1B, FCMR, KNL1, LOC124900228, NEK6, GUK1, TMEM65, ENSG00000226659, CTDSPL, NDFIP2, ANKRD13B, ATP1A1, VAMP7, SPG21, CFB, TRMT6, TMEM87B, PDE4C, FZR1, LNCATV, TRMT10A, METTL16, CLN8-AS1, ENSG00000233098, EOLA1-DT,
SSBP3, ADGRB3, PIN1, WBP2, NYAP1, ENSG00000228624, GDPD5, ZNF322, AL136309.4, ZNF436, ZNF367, AC026471.1, AC008641.1, SNAP29, KAT2B, ARV1, TMEM129, REPIN1, ACTR3B, FSCN1, ZNF559-ZNF177, LINC01409, ENSG00000272645, CDKN2C, CAPN10,
EXOSC6, ZNF23, CNOT10, ENSG00000166272, ENSG00000267477, ENSG00000282024, CEP70, PSMD14, MDN1, LOC102723831, CCDC159, GLUD1P2, TP53RK, RHCE, FDFT1, LIN7B, TFCP2, SIRAL2, VILL, SCAMP1-AS1, RUVBL1-AS1, CRBN, CALM3, SCARNA16, ENSG00000228782,
CLDN23, RPL23, APBA3, AC004917.1, HSPBP1, ARHGAP5, CEP57, FBXL5, AKAIN1, ENSG00000254091, THRAP3, PEX14, FOXRED1, DNAJC8, DIS3, SLC26A8, C1orf198, ENSG00000250666, CDC42, ENSG00000263917, MINDY1, AC012564.1, SP140L, SFR1, ENSG00000268266,
ENSG00000272104, RNF187, ATP7B, NMRAL1, PIP5K1C, NNMT, CNPY4, IKZF4, VAPA, ENSG00000267120, FASTKD4, C1orf74, ENSG00000260565, IRF2BP2, YIPF2, SENP2, TTC27, ERCC3, MIR6821, MRS2, STN1, JPT2, JOSD2, AC120498.9, SLC29A2,
ANKRD50, SNHG12, CRACR2B, PDXDC2P, CDC42EP4, NFIC, AKNAD1, ZNF512B, MAPK6, PYGO2, DARS2, ACBD3, ENSG00000279397, LUC7L, ZNRF3, ENSG00000244036, SEMA3F, AKR1A1, ATP5MF-PTCD1, CPQ, AL161785.3, RAI14, TNRC6A, PTGDS, PDRG1,
ENSG00000261884, RN7SKP116, CAV2-DT, MIR4477A, MYL6, NUDT4, PDXDC2P-NPIPB14P, EMID1, STIM2-AS1, COX6B1, PIK3R3, OTUD7B, AC058791.1, LUCAT1, CENPE, RPL10A, FLJ13224, TMEM201, TP53I11, LIMA1, RN7SKP192, PHF21A, PRRG2, RPL11, SERF2,
GTF2IRD1, ENSG00000264668, ACSL4, ENSG00000273217, FAM219B, AC133552.5, COL9A2, ENSG00000277142, BRF1, LEMD1, SACM1L, ZNF200, SDE2, SUMF2, AC007834.1, PICALM, OST4, BICRA, ZYG11A, RAB3GAP1, ABCB8, TRA2B, GPATCH8, TMEM204, MIR4659B,
CD99L2, GRPEL2, PIP4K2C, ZNF816, RAD50, ADGRE3, CLIC1, TSLIG2, STRADB, TTC12-DT, NQO1, BANCR, AC005486.1, ACTR6, AC022784.3, COQ4, LOC124903931, ABRAXAS2, TCP11L2, ESPL1, GTPBP6, DLGAP1-AS6, HCG27, LEPR, SLFN12,
OCRL, BEST1, DNAJC18, ACTN4, FAXDC2, PMVK, RPA3, SEMA4C, EXOC7, TASOR, PDXK, LINC02800, DIP2A, ENSG00000257221, GLRA1, STAT1, AL158847.1, AP003419.3, INPP4A, ISY1-RAB43, VPS13D, SAP30, ITGB3BP, TNFAIP3, KRTDAP,
KLF16, CHD2, MAP3K11, ACSL3, DRC7, CDC45, ZSCAN5A, MANEAL, LINC02901, MIR4472-2, DSE, KRR1, VPS13C, PPP6R2, S100A5, AL451085.1, RRM2, SLC1A5, DNAJC1, CKAP2, NME1, NRBF2, LINC01572, ENSG00000261029, CYB5R1,
HSF2, SMIM15, AC009133.4, TBC1D23, AP2B1, ENSG00000259685, H3P1, DPY19L4, LINC00668, HBE1, METAP2, PRPF19, SPOUT1, COMMD4, ADD2, BATF2, AC004839.2, HAUS5, KIAA1586, MID1IP1, AC010761.6, ITPR1, BLOC1S6, PRKCSH, RAB11FIP4,
ENSG00000283390, TULP2, SDK2, PANK3, TGM2, MIR194-1, AC087190.2, ZNF143-AS1, TMEM203, AL356441.1, RFX1, C2CD3, RXRA, RNU7-27P, CDC42SE2, ATP6V1G1, CAMTA1, PANK4, GPAM, LOC105372480, LMBRD2, DBI, ARFIP2, THUMPD2, STAG1-DT,
CCNQ, PPP1R21, NFE4, UNK, TBCK, SCAMP3, AC069185.1, MAP7D1, HBM, KXD1, HCN3, NRAV, UQCRB, PPP2R3B, TMEM181, MAPK11, SLC61A1, FOXP4-AS1, SCNN1G, CRADD, C2CD2L, POFUT2, FN1, ZNF598, ENSG00000259867,
SLC38A1, CDON, RPL23AP77, ANXA2R, TMEM212, HERPUD2, NAPEPLD, TBC1D17, CTPS1, MYBL2, USP32, TNC, NADK, ZNF468, DDX17, TPM3P9, SIPA1L1, ANKRD53, FAT1, ZNF250, H6PD, PEX11G, SETDB1, ENSG00000245552, FAM117B,
TMEM43, EVI2B, NAA40, AC010719.1, KLRG1, TMEM145, KLHL42, RBM28, AP001107.3, PHB1, KNOP1, ENSG00000263709, ZNF518B, FAM168B, ZCCHC17, EPHA2, SNORD43, WDR27, PSMC2, NUP50, GPRIN1, HTR5A, CWC22, RPL17, RPL9,
KTI12, GNAO1, ENSG00000260156, MFN2, GNPAT, RRP8, GBA1, NIPA1, ENSG00000251513, DOCK4, C22orf46P, NET1, TLE6, TXNDC2, AP1G1, ENSG00000260735, AC022613.2, DDX47, CUL1, PLEKHF1, MIR3681HG, MARCHF3, GNPTG, CASC3, GATAD1,
ENSG00000217801, MRM1, ABT1, MROH1, ENSG00000277072, FCSK, ENSG00000151067, AC135782.3, ADGRG1, PIF1, LOC100128770, ASPSCR1, COLGALT1, OCEL1, TNNT2, PAXIP1, ZNF181, ERI3, TBPL1, AC068724.1, LINC01815, FAM133B, RAD51D, NOP56, GMFB,
TIMM29, YBX1, SUGP1, GPS1, EEF2, DISP2, ENSG00000269954, DUS2, KIF1B, CREB3L4, LINC00114, LRRC75A, PARP10, AMER1, TRPM4, RBMXL1, AC004771.4, FXYD5, ANKRA2, BCAR3, S100Z, TMEM11, CDC25B, CGB1, TMC8,
LINC00996, EXTL3-AS1, FZD1, TMTC3, DGCR6L, WDR77, AC073314.1, PNKP, AC243585.2, DNM1L, TINF2, ANAPC10, TRAPPC11, ECHDC2, NPTN, C6orf52, WDFY1, IGSF9, TTLL11, N4BP1, GALNTL5, HECA, MYNN, POLE, TRIP10,
ENSG00000234494, SLC39A13, STK32C, KCNB1, ZNF655, ADSS2, AC074286.1, RRM2B, SSR3, COX18, PSME3, RRAS, ANKS6, HSPD1, NBEAL1, BAHCC1, POGLUT2, ZNF575, ENSG00000231034, EIF4E2, USP6NL, SNN, THOC2, TAF8, ZNF862,
IL18BP, FZD4-DT, ZMYM3, RPS5, PRMT1, HSD17B7, SVBP, ATP8B3, DEPDC1, OXNAD1, MANF, BPTF, ZNF510, MBLAC2, ABCB7, ENSG00000181135, HSPG2, MRPL52, SCOC, INTS11, EPHB3, DESI1, CDIN1, IKZF3, ZNF746,
ABCF3, TNPO3, SMARCAD1, TBCC, LDLRAD3, POGZ, DCAF6, STRIP1, LINC01391, HILPDA-AS1, LARS1, C17orf58, ARHGEF39, AL138762.1, TJP1, UBE2G2, LINC01089, ENSG00000197536, DHX36, ENSG00000233396, PSTPIP2, GALM, TMEM117, RNF170, RASGRP3,
UBN1, THADA, ARHGEF19, ENSG00000259164, IKBKG, PTPN23-DT, MAU2, CASP2, MCM4, GTF2F2, TMEM160, MIR4515, TASOR2, LINC00886, TESPA1, ZSCAN26, IL10RA, E2F1, ENY2, TNFRSF17, RPS6KA3, AC243960.1, ENSG00000188280, RSRC2, ENSG00000256594,
TEX9, ZNF212, NTHL1, HSPA6, TUBAL3, SH3BP5L, AZIN2, EXOC4, ENSG00000278822, THAP11, ENSG00000239899, AL353771.1, AC090607.5, RHEB, CCNI, ENSG00000268784, NPRL2, RNF141, TTC9C, H4C8, ENSG00000215447, MAPK8IP2, NCBP2AS2, PLEKHA1, KPNA6,
RASGRP2, WDR62, ABLIM3, TFAP2A, NUTM1, RPL36P10, ENSG00000254635, MIR4664, NDUFV1-DT, ENSG00000279940, TSPAN10, BSG, BCAS4, AC008403.3, PMM1, B3GALNT2, ENSG00000268107, RTN4IP1, ENSG00000278778, MARS2, ENSG00000236617, SIK2, NCOA3, ENSG00000241146, BTG3-AS1,
PI4KB, ENSG00000272162, LMTK3, BBS4, SNORD13P3, KBTBD3, CCNT1, ENSG00000271784, AC064801.1, TPX2, SEC24A, CFAP119, IZUMO1, LINC02777, XPO6, IFIH1, LEPROTL1, DNA2, PHF10, GM2A, TMEM102, CYB561A3, SUGT1P1, HS1BP3-IT1, ENSG00000263884,
UTP15, RMP24, ZFAND6, PABPC1, ZNF785, ENSG00000187172, IQGAP2, BCL2L2, SRP68, NEK11, CTB-1I21.1, SMYD3, PLA2G4C, MAP3K10, ENSG00000269533, ADRM1, SERTAD3, MEMO1, CHMP3, ZNF182, MEA1, BRD9, GRK3, DYNC2I2, RPL5,
AKT1, ENSG00000273154, MTRF1, CCDC78, TRIB1, SUFU, RCHY1, AC027279.2, SMARCE1, AC034102.6, SLC60A1, CCP110, MICU1, METTL3, ENSG00000266950, RBM4, RBBP6, PPIH, UBE2G1, LIPT1, CARS2, YY1, SNORD3J, NOB1, PPP1R12A,
HSPH1, SPOCD1, HNRNPL, SLC37A3, SYNE3-AS1, ENSG00000251079, CMTM3, CHUK, GOSR2, TARS2, CLSPN, PCLAF, CCNO, OASL, KCNH2, ENSG00000238123, LOC105373496, NFASC, XYLT2, MIR4435-1, WWOX, SLC60A2, NCLN, DDOST, CHIC2,
GUF1, MED28, SCYL1, ENSG00000215158, TMEM98, MCU, ENSG00000242073, C19orf53, ENSG00000229947, KRT18, RAB3IP-DT, MTREX, VAV1, MRPL9, NDUFV2, PKMYT1, DIPK1B, GARIN5A, MRPL54, FOXJ3, DNTTIP2, HEXIM2, IDI1, AP000547.3, RTN2,
ANKLE2, FAM117A, KIAA0232, SLC30A5, CLCN7, BANF1, ZC3H12A, PEX1, PNISR, ADCK1, DISP3, CSRNP2, ADCK5, ENSG00000271853, MIA3, ENSG00000269476, SARM1, GEMIN5, ZBTB20, ATXN7L3, SNAP47, CD46P1, FBXL9P, CCDC88C, ENSG00000258982,
ZNF280B, TRIM59, MT-TL2, CCDC92, POLK, UBXN1, RNA5SP60, LINC02166, QRFP, ACTG1, PKIG, ENSG00000246250, IGF2BP3, ITGA2B, ENSG00000273677, WDR83OS, CSRP1-AS1, MED13, ICMT, TCEA2, AL023881.1, ZNF652-AS1, ENSG00000226945, RALGPS2, CIAO3,
SART3, NXPH1, BMI1, SLC66A3, LOC124904478, CSNK2A2, ZNF28, CFAP107, ESCO2, SAV1, RGS16, ZNF713, EIF4EBP2, GOLPH3L, RPRD1B, CORO1C, SGTA, ZSWIM5, FLVCR1-DT, NPW, SF3B2, HMG20B, RNU7-124P, ERGIC3, FAM131A,
ZNF609, RPL23AP82, FBXL8, AHCY, MTNAP1, LRSAM1, EFNA4-EFNA3, GFM1, DCDC1, RPL23AP7, CCDC28B, FKBP8, ZNF81, TBL3, AC074032.1, PTPRA, RNY3, CHRNB1, CABP1, TMEM127, ZNF585A, ARHGAP12, ELP1, MIR638, PLEKHM3,
LOC101927708, RFX3, GAPLINC, RETREG3, UCHL3, ENSG00000273270, LINC02762, CTSZ, LINC00173, TRAIP, NUP205, TMED1, ACE, TEAD1, ZNF92, CBLN3, MAST2, IRAG1-AS1, AC118754.2, FLJ33534, NFIA, VWA7, GP6, RIMOC1, IL6,
ENSG00000273004, RNA5SP21, ST18, EHBP1L1, LINC00680, EIF2AK4, THUMPD3, AGPS-DT, RPRD2, CBLN1, MYO5B, LINC01732, SLC35E3, STC2, ENSG00000186854, SAMD11, ARL15, CYRIB, SLC22A5, TRIB3, TELO2, DMAC2L, SLC22A11, ENSG00000229922, ENSG00000276784,
LDAF1, SNORD12C, GRHPR, GBA1LP, ZDHHC24, TRIM29, TPD52L1, MGST2, BAZ1B, LINC02029, LL0XNC01-250H12.3, NKAIN4, RNF19A, TRPC4AP, BBLN, ADHFE1, AC002310.4, STIM2, AC011445.2, ENSG00000255471, WAPL, DHRS1, PSMD5, LY6G5C, PODXL2,
ZNF207, ALG11, AC119677.1, AC004908.2, AARSD1, HIVEP3, ZC3H6, ENSG00000256966, SPECC1, MRPS31P5, NEMP2-DT, ENSG00000245694, RN7SL371P, MIR1302-3, SCG2, STK40, TMC6, PSIP1, EIF2B2, SUMO2, CDR2-DT, LOC124907725, TMEM38A, DLGAP4, GLUD1,
PDPK1, TSEN2, MBD4, ENSG00000283352, ZNF527, EZH1, GSTP1, GRN, AF213884.3, ITGA7, RENBP, CDCA5, ST3GAL4, ACTB, SEC24D, PCMT1, ENSG00000265342, SMIM12, CDK17, DNAJA2-DT, COTL1, SPATA1, MAP2K1, TMX2, SLX4IP
